# monoatomic anion transport

Organism: Drosophila melanogaster
Source: Gene Ontology annotations
Aspect: biological process
Evidence codes: IEA electronic annotation

The directed movement of a monoatomic anion, into, out of or within a cell, or between cells, by means of some agent such as a transporter or pore. Monatomic anions (also called simple anions) are negatively charged ions consisting of exactly one atom.

Genes annotated directly (2):
- Ae2 (Anion exchanger 2): involved in, IEA
- Ndae1 (Na[+]-driven anion exchanger 1): involved in, IEA

Further genes annotated to more specific terms (50):
ClC-b, CG17139, CG10413, CG3638, Prestin, Esp, pHCl-2, CG8916, Best1, tty, HisCl1, GPHR, CG14969, CG6938, porin, Lcch3, Clic, CG5002, Rdl, CG12773, CG9717, Ncc69, MRP, SecCl, kcc,
CG6927, Porin2, ClC-a, NKCC, Grd, wwk, ort, icln, CG17140, ClC-c, Best3, DAT, Nha1, CG10353, Best4, alka, GluClalpha, CG6928, CG6125, CG9702, subdued, Best2, CG5404, CG7912, pHCl-1

Identifier: GO:0006820
Parent terms: is a monoatomic ion transport
Child terms with annotated genes: chloride transport (46); monoatomic anion transmembrane transport (51)
